# EPHX1

Organism: Homo sapiens
Source: miEAA, miRTarBase mature

microRNAs (2):
- hsa-miR-193b-3p
- hsa-miR-26b-5p
